GO term: Purkinje myocyte to ventricular cardiac muscle cell signaling
Species: Mus musculus
Database: Gene Ontology annotations
Description: Any process that mediates the transfer of information from a Purkinje myocyte to a ventricular cardiac muscle cell.
Identifier: GO:0086029
Synonyms: Purkinje myocyte to ventricular cardiac muscle cell signalling
Parent terms: is a cell-cell signaling; is a Purkinje myocyte to ventricular cardiac muscle cell communication
Child terms with annotated genes: Purkinje myocyte action potential (3)
Aspect: biological process
Evidence codes: IMP mutant phenotype

Genes annotated directly (1):
- Ryr2 (ryanodine receptor 2, cardiac): involved in, IMP PMID:17872467

Complexes and other annotated entities (1):
- Ryanodine 2 complex: involved in, IMP PMID:17872467

Further genes annotated to more specific terms (3):
Scn1b, Scn5a, Trpm4
